Organism: Homo sapiens
Source: DisGeNET, all sources
Class: Disease or Syndrome

Score 0.1 to 0.3 (7):
MAPT MOBP SOS1 LINC02210 SPPL2C MAPT-AS1 LINC02210-CRHR1

Score below 0.1, mostly text-mined (28):
- TARDBP (TAR DNA binding protein)
- APOE (apolipoprotein E)
- GRN (granulin precursor)
- MSMB (microseminoprotein beta)
- PSPN (persephin)
- PSPH (phosphoserine phosphatase)
- REG1A (regenerating family member 1 alpha)
- STXBP3 (syntaxin binding protein 3)
- RIDA (reactive intermediate imine deaminase A)
- BPIFA2 (BPI fold containing family A member 2)
- NEFL (neurofilament light chain)
- LRRK2 (leucine rich repeat kinase 2)
- BCHE (butyrylcholinesterase)
- BDNF (brain derived neurotrophic factor)
- CASP3 (caspase 3)
- CHI3L1 (chitinase 3 like 1)
- IRS1 (insulin receptor substrate 1)
- NGF (nerve growth factor)
- NOS1 (nitric oxide synthase 1)
- SNCA (synuclein alpha)
- SCRN1 (secernin 1)
- CIT (citron rho-interacting serine/threonine kinase)
- SMUG1 (single-strand-selective monofunctional uracil-DNA glycosylase 1)
- RMDN1 (regulator of microtubule dynamics 1)
- RMDN3 (regulator of microtubule dynamics 3)
- SYBU (syntabulin)
- RMDN2 (regulator of microtubule dynamics 2)
- C9orf72 (C9orf72-SMCR8 complex subunit)

Disease: Corticobasal degeneration
UMLS: C0393570
